Transcription factor: TMF1 (TATA element modulatory factor 1)
Species: Homo sapiens
Database: ChEA3 tissue library, endocrine glands
Content: genes co-expressed with the factor in samples of this tissue

Co-expressed genes (300):
EIF2AK3, PDXDC1, IQCH, TAOK1, LMO7, NBPF12, CREB1, PRKG1, NUDT3, CCDC150P1, RP11-1023L17.1, PRICKLE2, AF011889.5, SPOPL, ZNF518A, ZNF337, OR2A1, SDHAP1, HAPSTR1, SLC30A5, PARG, RCAN3, ZNF512, RP11-815J4.6, TMEM260,
OR2A9P, PPFIA1, BBOF1, ALG1L2, SUGT1, ANKRD18A, RBBP4P2, R3HDM2, RP11-504P24.3, AC007875.2, PDPK1, ATOSA, SSPN, ZCCHC7, RP11-295P9.13, KHDRBS2, MTURN, ST7, AC092835.2, RP11-119D9.4, RP13-33H18.1, KIAA0040, KIF27, CCPG1, MLEC,
CECR7, YAP1, RP11-141C7.2, FGF7, IFT70A, BX004987.1, RP13-726E6.2, KIZ, CTD-2666L21.1, PCBP2, RP11-23J9.7, ANKRD20A4P, RP11-419C5.2, OR2C3, HLA-L, TMED11P, GUCY2C, XX-CR54.1, STX17, RP11-248C1.3, TAF1, PDXDC2P, RIOX1, RP11-266K4.1, UHRF2P1,
SNX18P3, HCG27, RP11-574E24.3, ENPP7P1, SCAMP1, BMS1P4, MEI4, ENPP7P4, ULK4P1, EPB41L5, RPS21P4, RP11-403F21.4, PDZK1P1, RP11-50E11.2, ZKSCAN2, CASP8AP2, CUL5, ZBTB32, ACOT6, C16orf46, RP11-204M4.2, RP11-73B2.6, AC010547.9, EHBP1, SYNM,
PRB3, TBC1D14, NKAPP1, PPP1R2, RP11-903H12.5, FAM90A2P, OR7E12P, RP11-382B18.5, RP11-403I13.4, PRSS51, CTD-2547E10.6, KLRA1P, RP11-495P10.10, NEURL4, SPINK7, UBXN8, ZNF705EP, MAL2, RPSAP41, AC213203.1, RP3-465N24.5, XXBAC-BPG181B23.6, RP11-106M3.2, RP11-206L10.8, H3P4,
SNRK, MRPL35P3, PARGP1, OS9, COCH, RNY4P13, RP11-303G3.6, BMS1P3, H3-4, ZNRF2P2, CDR1, HSFY2, RP11-262H14.11, ALX3, BP-2171C21.2, CSNK1G1, DEFB109A, RP11-141C7.5, CAPN3, POLR1HASP, TPTE2P5, STRIP1, RP11-885B4.2, PDPR, HMGB1P35,
TRPC5OS, RP11-508N22.9, RP11-77K12.5, TDH, ATE1OSP, CTD-2285G11.1, RP11-15H20.8, ZNF267, CFAP99, XXBAC-BPG32J3.20, TSSK1B, OR6E1P, TEX21P, CTD-2313N18.7, TRBV27, RP11-84A14.6, RP11-23J9.6, IGHE, ANKRD18DP, RP11-236F9.2, AKTIP, ANO5, DEFB109D, PPP1R2B, CNTN4,
GALNT11, CH17-472G23.1, CXorf51B, FAM236A, ANKRD62P1, RP5-937E21.8, ULK4, RP11-369J21.13, MIPEPP3, BP-2189O9.2, CATSPERZ, DES, RP11-526A4.1, SUGT1P3, CCDC179, IFNG, NBPF5P, MT1X, C16orf82, BMS1P21, MCHR2, DDN, RP11-1223D19.1, RP11-343C2.7, ULK4P2,
XX-FW81066F1.2, RP11-794P6.2, MGAM2, RPS3AP34, CALML3, RP1-172N19.1, RP11-322E11.6, ADAM7, TUBA3C, MICE, RNASE4, SLC25A24P1, ZNF705A, AC096579.13, DEFB109B, PGBD4P3, UGT2B17, RP11-402G3.5, CSPG4P10, AC090958.5, GREP1, RP11-213G2.1, RP11-322N21.2, RP11-27I1.4, BMS1P7,
RP11-249L12.1, RP11-43F13.1, PFN1P8, ANG, SORD2P, SAA2-SAA4, C6orf47, TP53TG3, ADGRG3, PARP4P3, MMP12, CSPG4P11, REP15, ZBTB45P1, RP11-402G3.3, CARINH, MBL1P, OR10R2, AC010980.2, AC009120.3, PFN1P6, ENPP7P3, PPP1R2P1, MED28P7, GRIP2,
TTC36, CYP4F25P, NT5C1B, RP11-407P15.1, AMOTL1, CTD-2134P3.2, LINC00680, ZFP90, RP11-1223D19.2, OR7E47P, TRGV2, CD99P1, PPP3CC, FBXL13, DCAF8L2, CDC14A, JRK, LIAT1, RAB11FIP2, ANKRD6, PRM2, CDIPTOSP, TPTE2P1, RPL23AP1, OFD1P6Y,
RP11-353N4.5, TEX12, CLDN34, RP5-905H7.10, AC097374.2, RP11-146B14.1, KCNJ10, MYH1, ZNF140, PDPK2P, C1QTNF9, RNF2P1, ZRANB1, RNASE11, ABHD16A, KRT89P, ZNF550, RP4-777O23.3, GOLGA8M, SMURF2P1, DNAJB8, RP11-96L14.8, FAM184A, BMS1, SVIL2P
